Organism: Homo sapiens
Source: Probes & Drugs

Targets (4):
- RAB9A (RAB9A, member RAS oncogene family): biochemical pActivity 6.0
- RORC (RAR related orphan receptor C): biochemical pActivity 7.2
- NPC1 (NPC intracellular cholesterol transporter 1): biochemical pActivity 5.8
- RECQL (RecQ like helicase): biochemical pActivity 6.8

Compound: PD233049
